# 3'-UTR-mediated mRNA destabilization (GO:0061158)

Organism: Danio rerio
Source: FishEnrichr library GO Biological Process 2018
Set type: genes annotated to a Gene Ontology biological process

Genes (9):
- zfp36l1a (ZFP36 like 1 zinc finger CCCH-type a)
- zfp36l2 (ZFP36 like 2 zinc finger CCCH-type)
- sb:cb81 (sb:cb81)
- rbm24a (RNA binding motif protein 24a)
- zfp36l1b (ZFP36 like 1 zinc finger CCCH-type b)
- zgc:162730 (zgc:162730)
- pabpc1b (poly A binding protein, cytoplasmic 1 b)
- cth1 (cysteine three histidine 1)
- zgc:114130 (zgc:114130)
